CAAX-protein geranylgeranyltransferase activity
Candida albicans SC5314, Gene Ontology annotations

Catalysis of the reaction: geranylgeranyl diphosphate + protein-cysteine = S-geranylgeranyl-protein + diphosphate. This reaction is the formation of a thioether linkage between the C-1 atom of the geranylgeranyl group and a cysteine residue fourth from the C-terminus of the protein. The protein substrates have the C-terminal sequence CA1A2X, where the terminal residue, X, is preferably leucine and A2 should not be aromatic. Known substrates include most g-subunits of heterotrimeric G proteins and Ras-related GTPases such as members of the Ras and Rac/Rho families.

Identifier: GO:0004662
Synonyms: geranylgeranyl-diphosphate:protein-cysteine geranyltransferase activity; geranylgeranyltransferase type I activity; GGTase-I activity; GGTaseI activity
Parent terms: is a protein geranylgeranyltransferase activity
Aspect: molecular function
Evidence codes: IBA biological aspect of ancestor; IDA direct assay; IGI genetic interaction; IMP mutant phenotype

Genes annotated directly (2):
- CDC43 (protein geranylgeranyltransferase type I subunit): enables, IGI with SGD:S000003123 PMID:10376828; IDA PMID:10376828; IMP PMID:10376828
- RAM2 (bifunctional protein farnesyltransferase/protein geranylgeranyltransferase): enables, IDA PMID:10899615; IDA PMID:10376828; IGI with SGD:S000001502 PMID:10376828; IMP PMID:10376828 | contributes to, IBA
